PMC9538974-JCB 202111137 TableS3.xlsx-AD16 EX527 Down Genes GO BP-Unnamed 107
Homo sapiens, Enrichr library Rummagene signatures

Study: PMC9538974
Set type: gene sets mined from supplementary tables of open-access papers
Resource: https://rummagene.com/

Labelled down (14):
APBB1IP, ENPEP, TOB1, UBE2A, PPM1B, PCCB, IL17D, RNF122, ID4, UCHL1, POPDC3, TRH, AASDHPPT, LGALS12
